microRNA set: POLD4
Species: Homo sapiens
Database: miEAA, miRTarBase mature

microRNAs (12):
hsa-miR-3135b, hsa-miR-4430, hsa-miR-26b-5p, hsa-miR-504-3p, hsa-miR-3652, hsa-miR-6499-3p, hsa-miR-5698, hsa-miR-335-5p, hsa-miR-143-5p, hsa-miR-122-5p, hsa-miR-6736-3p, hsa-miR-6787-3p
